Organism: Homo sapiens
Source: Enrichr library Virus-Host PPI P-HIPSTer 2020
Set type: human proteins that interact, or are predicted to interact, with a virus or viral protein
Resource: http://phipster.org/

Genes (18):
STAT3, VCP, STAT1, BAG3, CD8A, ELAVL1, EP300, B2M, SUMO1, ATM, FN1, BRCA1, UBC, GRB2, SRC, ESR1, VCAM1, TARS1

Set: Orf virus ORF043 hypothetical protein
